Transcription factor: ELF2 (E74 like ETS transcription factor 2)
Species: Homo sapiens
Database: ChEA3 tissue library, adipose
Content: genes co-expressed with the factor in samples of this tissue

Co-expressed genes (300):
BRAF, PIAS1, NSD3, ZNF292, SMAD4, CLASP2, XRN1, ZNF207, INO80D, KDM7A, SPAG9, HIPK3, JMJD1C, PCF11, NIPBL, KRIT1, SENP6, RABGAP1L, BLTP1, LYST, BRWD3, RELCH, RSBN1, KANSL1L, MKLN1,
CREBRF, ELK4, PCM1, ALPK1, DYRK1A, BMPR2, PELI2, MDM4, MON2, PLEKHA5, DDX6, DOCK4, ARFGEF1, SLK, UBR5, CDK13, ATG2B, SSBP2, BICRAL, N4BP2L2, CAPS2, ITSN2, STAG1, MED13L, SGK3,
ZNF800, RIF1, SON, FRYL, MAGI3, ZBTB44, ZBTB34, NR2C2, PHF3, ZNF280D, SMG1, LRP6, RNF38, TASOR, GAB1, ANGEL2, BAZ2B, MED13, BRWD1, FMO5, VPS13C, EPC1, CFAP69, ZBTB10, SP1,
MAML2, SCAF11, ARHGAP5, RBMS3, MAP3K2, WDFY2, DDHD1, ZNF451, AEBP2, DICER1, ZNF621, TUT4, ATAD2B, CEP162, KLF3, MBNL2, TRIP12, ZNF264, MBTD1, LPP, AGO3, MLLT10, USP34, MBNL1, UBN2,
CHD9, CCDC186, PIKFYVE, ZNF136, VCPIP1, CNOT6L, GOLGB1, SMARCA2, LATS1, AKAP11, ICE1, APPL1, ZNF655, KDM3A, NF1, FBXL2, TRAF6, SETX, POU2F1, EFHC1, YAF2, CRYBG3, ZDHHC21, ZC3H11A, ZFC3H1,
SAMD8, GPR155, BTBD8, FAM117B, ATF7IP, USP9X, TOGARAM1, RMND5A, THUMPD1, ESYT2, NFIB, ARID4A, NCOA7, MACF1, B4GALNT2, DGKH, BCLAF1, NPAT, USF3, TPR, CCNT2, KMT2C, KMT2E, SCAPER, HYCC2,
PHC3, SEC24B, MCTP1, ABCA9, PTBP2, KLHL24, KANSL1, KBTBD2, NCOA1, TRMT10B, KDM5A, ARHGAP26, BRD10, CFLAR, FBXW7, RBM39, TRIM33, ASH1L, BDP1, SLC30A4, SYNJ1, AKAP9, CHD1, PALS1, SECISBP2,
TCF4, ANKRD12, TNRC6A, BTBD7, ZNF33A, DUSP16, PHF20L1, ZC3H12C, KAT6A, ABCA6, ZNF736, PUM1, ZNF107, ABCA10, KIDINS220, NCOA2, KDM4C, HECA, MLH3, AHCTF1, RBBP6, KDM3B, MYCBP2, ZNF704, NFAT5,
ARHGAP15, SOX5, EMSY, FBXO38, ZC3H14, SMC5, PPP6R3, TRDMT1, RB1CC1, SP4, MARCHF6, PPM1A, ZEB2, ATF2, ZNF148, CTDSPL2, ZNF347, PLCB4, FGD4, CWF19L2, ZNF431, GCSAML, ZNF471, DIAPH2, ARHGAP21,
CPEB3, YTHDC1, CSPP1, ZNF441, PKN2, GOLGA4, MBD5, MAPK8, SHPRH, LRCH1, SH3D19, SP3, SMAD2, SASH1, TEAD1, DNM3, YTHDC2, RALGAPB, CILK1, PBRM1, PLCB1, GPBP1, ZSCAN30, TMOD2, MCM9,
FIGN, PREX2, SIN3A, CHD6, CNTRL, RNF217, GGNBP2, UTRN, BTAF1, STARD9, RANBP2, ZNF708, AFTPH, KMT2A, SETD5, RORA, ZNF780A, REV1, HERC1, AFF1, TACC1, ABCA8, MYSM1, TRPM7, USP31,
ZMYM6, VPS13A, RALGAPA1, DOP1A, OTUD4, ZNF507, ANKRD36B, TBC1D12, PPIP5K2, PIK3CG, DPP8, OGA, TMEM106B, MSL2, PHLDB2, ZNF141, VAV3, CCDC66, VPS13D, FCRL5, AVL9, NBPF19, ZNF429, CEP350, TBL1XR1
